# exercise-induced bronchoconstriction

Organism: Caenorhabditis elegans
Source: Alliance of Genome Resources disease annotations
Evidence codes: IEA electronic annotation

An intrinsic asthma that is characterized by narrowing of the airways during or shortly after exercise.

Associated genes (2):
- tkr-1 (putative G-protein coupled receptor tkr-1): implicated via orthology, IEA based on TACR1 (Hsa)
- tkr-2 (G-protein coupled receptors family 1 profile domain-containing protein): implicated via orthology, IEA based on TACR1 (Hsa)

Identifier: DOID:0080821
Synonyms: Exercise-Induced Asthma; exercise-induced asthmas; Exercise Induced Bronchospasm; exercise-induced bronchospasms
Parent terms: is a intrinsic asthma
